Organism: Sus scrofa
Source: Gene Ontology annotations
Aspect: biological process
Evidence codes: IEA electronic annotation

Genes annotated directly (1):
- BMPR2 (bone morphogenetic protein receptor type 2): involved in, IEA

GO term: regulation of lung blood pressure
The process that modulates the force with which blood travels through the lungs. The process is controlled by a balance of processes that increase pressure and decrease pressure.
Identifier: GO:0014916
Synonyms: regulation of pulmonary blood pressure
Parent terms: is a regulation of blood pressure
